Organism: Aspergillus nidulans FGSC A4
Source: Gene Ontology annotations
Aspect: biological process
Evidence codes: IBA biological aspect of ancestor; IEA electronic annotation

Genes annotated directly (3):
- ANIA_04433 (pentatricopeptide repeat protein): involved in, IBA
- ANIA_05927 (pentatricopeptide repeat-containing protein): involved in, IBA
- ANIA_08045 (cleavage and polyadenylation specificity factor subunit 5): involved in, IBA

Genes annotated directly: involved in, IEA (18):
- ANIA_10963 (Sm-like protein LSM2)
- ANIA_04760 (putative pre-mRNA splicing factor)
- ANIA_06526 (leucine--tRNA ligase NAM2)
- ssuA (RNA polymerase II subunit A C-terminal domain phosphatase)
- ANIA_06681 (splicing factor u2af large subunit)
- yth1 (cleavage polyadenylation factor RNA-binding subunit YTH1)
- ireA (bifunctional endoribonuclease/protein kinase IRE1)
- ANIA_10349 (PWI domain-containing protein)
- ANIA_06036 (uncharacterized protein)
- ANIA_01172 (putative G-patch domain protein)
- ANIA_11250 (exosome non-catalytic core subunit CSL4)
- ANIA_02457 (RNA lariat debranching enzyme)
- ANIA_04244 (pre-mRNA-splicing factor SPF27 family protein)
- ANIA_10409 (uncharacterized protein)
- ANIA_04458
- ANIA_02737
- ANIA_03657 (exosome catalytic subunit DIS3)
- ANIA_00917 (putative RNA splicing factor (Pad-1))

Further genes annotated to more specific terms (124):
- abd1
- AN1951
- ANIA_00059 (putative cell cycle control protein (Cwf23))
- ANIA_00109 (uncharacterized protein)
- ANIA_00133 (DEAH-box ATP-dependent RNA helicase PRP43)
- ANIA_00328 (GYF domain-containing protein)
- ANIA_00632
- ANIA_00714 (U4/U6-U5 snRNP complex subunit SNU23)
- ANIA_00727 (U4/U6-U5 snRNP complex subunit PRP3)
- ANIA_00767 (putative small nuclear ribonucleoprotein (LSM7))
- ANIA_00874 (polynucleotide adenylyltransferase PAP1)
- ANIA_01188 (U2 snRNP complex subunit CUS2)
- ANIA_01249 (snoRNA-splicing protein PRP40)
- ANIA_01260 (U4/U6-U5 snRNP complex subunit PRP31)
- ANIA_01319 (uncharacterized protein)
- ANIA_01408 (116 kDa U5 small nuclear ribonucleoprotein component)
- ANIA_01468 (putative pre-mRNA splicing factor)
- ANIA_01495 (putative small nuclear ribonucleoprotein SmG)
- ANIA_01507 (DUF3807 domain-containing protein)
- ANIA_01635
- ANIA_01758 (FF domain protein)
- ANIA_01776 (LUC7 domain-containing protein)
- ANIA_01802
- ANIA_01992 (U4/U6-U5 snRNP complex subunit SNU66)
- ANIA_02007 (putative small nuclear ribonucleoprotein SmD3)
- ANIA_02049 (uncharacterized protein)
- ANIA_02105
- ANIA_02420 (U2 snRNP complex subunit HSH155)
- ANIA_02848 (U4/U6-U5 snRNP complex subunit DIB1)
- ANIA_02893 (protein fhdA)
- ANIA_03924 (uncharacterized protein)
- ANIA_03937 (CwfJ domain protein)
- ANIA_03953 (RNP domain protein)
- ANIA_04032
- ANIA_04057 (RNA 5'-triphosphatase domain-containing protein)
- ANIA_04090 (splicing factor 3B subunit 5 family protein)
- ANIA_04398 (putative G-patch DNA repair protein (Drt111))
- ANIA_04431 (KH domain-containing protein)
- ANIA_04520 (splicing factor cactin)
- ANIA_04551 (uncharacterized protein)
- ANIA_04665 (uncharacterized protein)
- ANIA_04672 (PRP38 family protein)
- ANIA_04721 (putative RNA helicase-like splicing factor (HRH1))
- ANIA_04799 (RNA-binding protein)
- ANIA_04850 (putative G-patch domain protein)
- ANIA_04936 (protein prp4)
- ANIA_05098 (U2 snRNP complex subunit CUS1)
- ANIA_05124
- ANIA_05196 (WD40 repeat domain-containing protein)
- ANIA_05530 (spliceosome assembly protein PRP11)
- ANIA_05532 (putative formin binding protein)
- ANIA_05535 (putative cell cycle control protein (Cwf19))
- ANIA_05578
- ANIA_05694 (protein cutB)
- ANIA_05779 (U2 snRNP complex subunit MSL1)
- ANIA_05962 (RNA-binding protein)
- ANIA_06074 (putative polyadenylation factor subunit CstF64)
- ANIA_06142 (nuclear cap-binding protein subunit CBC2)
- ANIA_06501 (U2 snRNP complex subunit HSH49)
- ANIA_06676 (RNA recognition motif domain-containing protein)
- ANIA_06713 (DUF890 domain protein)
- ANIA_06735
- ANIA_06826 (microfibrillar-associated 1 family protein)
- ANIA_06903 (U1 small nuclear ribonucleoprotein 70 kDa)
- ANIA_06906 (E3 ubiquitin-protein ligase PRP19)
- ANIA_06913 (ubiquitin-specific protease UBP1)
- ANIA_07014 (RNA helicase aquarius)
- ANIA_07185 (protein srpkA)
- ANIA_07290 (PHF5 family protein)
- ANIA_07442 (telomere length and silencing 1 family protein)
- ANIA_07447 (U4/U6-U5 snRNP complex subunit PRP6)
- ANIA_07473 (uncharacterized protein)
- ANIA_08001
- ANIA_08015 (SF3a splicing factor complex subunit PRP9)
- ANIA_08276 (Nrd1 complex RNA-binding subunit)
- ANIA_08857 (U2 snRNP complex subunit BUD31)
- ANIA_09090 (RNA-binding protein rrmA)
- ANIA_09119 (beta-catenin-like protein 1)
- ANIA_09362 (zinc finger CCCH domain-containing RNA-binding protein)
- ANIA_09481 (Voldacs domain-containing protein)
- ANIA_10194 (ATP-dependent RNA helicase BRR2)
- ANIA_10211 (uncharacterized protein)
- ANIA_10454 (telomere maintenance SDE2 family protein)
- ANIA_10484 (Saf4/Yju2 family protein)
- ANIA_10537 (putative YT521-B-like splicing factor)
- ANIA_10561 (small nuclear ribonucleoprotein-associated protein)
- ANIA_10719 (U4/U6-U5 snRNP complex subunit LSM6)
- ANIA_10758 (AAR2 splicing factor family protein)
- ANIA_10966 (small nuclear ribonucleoprotein F)
- bbp (putative zinc knuckle transcription factor/splicing factor MSL5/ZFM1)
- cef1 (putative cell division control protein (Cdc5))
- clf1 (protein clf1)
- clp1
- cwc15
- cwc2 (protein cwc2)
- cwc22
- cwc24
- cwc25 (U2-type spliceosomal complex subunit CWC25)
- cwc26 (protein cwc26)
- cyp1
- dbp2
- ded1
- fal1
- isy1
- kin28 (TFIIH complex serine/threonine-protein kinase subunit KIN28)
- lea1 (U2 snRNP complex subunit LEA1)
- LSM3
- LSM4
- LSM5
- pfs2
- prp28
- prp45
- prp46
- prp5
- prp8 (U4/U6-U5 snRNP complex subunit PRP8)
- rna14 (cleavage polyadenylation factor subunit RNA14)
- rse1
- slu7
- spp2 (spliceosome ATPase-activating subunit SPP2)
- spt4 (transcription elongation factor SPT4)
- sub2
- syf1
- syf2
- triA

GO term: mRNA processing
Any process involved in the conversion of a primary mRNA transcript into one or more mature mRNA(s) prior to translation into polypeptide.
Identifier: GO:0006397
Parent terms: is a RNA processing; is a mRNA metabolic process
Child terms with annotated genes: mRNA splicing, via spliceosome (114); 7-methylguanosine mRNA capping (6); mRNA 3'-end processing (14)
